Set: Malme-3M
Species: Homo sapiens
Database: Enrichr library DepMap WG CRISPR Screens Broad CellLines 2019
Set type: genes whose CRISPR knockout reduces the fitness of a cancer cell line
Resource: https://depmap.org/

Genes (426):
ABCB10, ABCF2, ABCG1, ABL1, ABT1, ACD, ACLY, ACTR5, ADNP, ADSS2, AHCYL1, AIP, AKR7A3, ALDH1L1, AMD1, ANKRD10, ARF6, ARHGAP11B, ARHGEF40, ARL6IP5, ARMC5, ASF1B, ATIC, ATP1B3, ATP5MG,
ATP5PF, ATP6V0D1, ATXN7L3, B3GNT4, BAG2, BCCIP, BHLHA15, BIRC2, BOLA2, BORCS5, BPTF, BRAF, BRD2, BRD8, BRIP1, BTAF1, C10orf95, C1orf74, C1QTNF1, C3orf38, C8orf33, CACNB1, CAMKK2, CAMLG, CBLN1,
CCDC180, CCNL2, CCP110, CCS, CD5, CEACAM6, CEBPE, CEP152, CEP55, CEP97, CHKA, CHTF18, CIT, CLTB, COA6, COMMD3, COMMD8, COP1, COQ7, COX10, COX11, COX16, COX18, COX19, COX6A2,
COX6B1, COXFA4, CPT1B, CRTC3, CRYGC, CS, CTDSPL2, CUL7, CXCL1, CYB5R4, CYP4F11, CYP4F2, DACT3, DAXX, DAZAP2, DCAF15, DDI2, DDX39B, DERL2, DEXI, DGCR6L, DHRS4, DIAPH3, DIDO1, DMKN,
DNAJA1, DNAJB11, DNAJB6, DNAJC13, DOLPP1, DPF2, DPH1, DPH2, DPY30, DUOX2, DUSP4, EEF1E1, EIF3J, EIF4EBP1, ELL3, ELOA, ELP4, EMC2, EML2-AS1, EN2, ENKD1, EP300, ERCC4, EXOC2, FABP5,
FADD, FAM110D, FAM229A, FAM89B, FBN3, FBP1, FBXO28, FBXW11, FECH, FH, FITM1, FOXM1, FRG2C, GATA3, GCSH, GFPT1, GGT1, GLRX3, GNPNAT1, GOLGA2, GOLGA6L10, GON4L, GON7, GORASP1, GPATCH8,
GPI, GPR137, GPX2, GTF2H5, GTF2I, H2AC18, H2BC15, H2BC18, H2BC3, H3-3B, H4C12, HCN2, HEATR3, HNRNPUL2, HSPA8, IFNLR1, IL12RB2, ILK, ILRUN, INO80B, INTS12, IPO5, IPPK, IRF4, ISCA1,
ITGA9, JPH4, KAT7, KCNJ4, KDM1A, KEAP1, KIF18B, KIF20B, KIF2C, KLF5, KNG1, KPNA6, KRAS, KRT6A, KRTAP10-9, KRTAP4-7, KRTAP5-9, KXD1, LCMT1, LIMS1, LIN37, LINC02875, LMOD3, LRWD1, LTB4R2,
MAD2L1BP, MAIP1, MAP2K1, MAP2K2, MAP3K7, MAPK1, MAPK6, MAPKAPK5, MAPRE1, MBNL1, MBTD1, MDM2, MED13L, MED15, MED23, MED24, MED25, MED27, MEN1, MEX3A, MICALL1, MIMS1, MINDY2, MITF, MMAB,
MRI1, MRPL1, MRPL22, MRPL23, MRPL24, MRPL44, MRPL51, MRPL58, MRPS28, MSRB1, MTRF1L, MUS81, NAA30, NAGLU, NBPF6, NCOA4, NDUFA10, NDUFA13, NDUFA5, NDUFA9, NDUFAF7, NDUFB2, NDUFB3, NDUFB9, NDUFS3,
NDUFS8, NEDD9, NEMF, NFE2, NGLY1, NIPBL, NLRP13, NMNAT1, NPIPB6, NR0B2, NRBF2, NUFIP1, OBSL1, OR2A1, OR4A47, OR4N2, OSBP, OXA1L, PAICS, PALB2, PAXIP1, PCMT1, PCOLCE, PCSK9, PDCD6IP,
PDE12, PDS5A, PFAS, PFDN4, PGM3, PIF1, PIM3, PKNOX1, PMM2, PNKD, POC1A, POLR1G, PPCDC, PPM1D, PPM1G, PPME1, PPP2R2A, PPP6R3, PRAMEF5, PRPF39, PRR22, PRRC2C, PSMD9, PSMF1, PSPC1,
PTAR1, PTMA, PTP4A1, PTPRU, PXN, PYGM, QRICH1, RAB10, RAB5IF, RAB7A, RASA2, RBM23, RBM4, RBX1, RFFL, RFK, RFWD3, RMND5A, RNASEH2A, RPIA, RPL13A, RPS10, RPUSD3, SAMD4A, SAMD4B,
SCNM1, SECISBP2L, SERF2, SERINC4, SET, SETX, SH3GL1, SHLD1, SLC20A1, SLC22A17, SLC25A18, SLC25A28, SLC38A2, SLC39A10, SLC3A2, SLC4A7, SLC71A2, SLX9, SNAP29, SNRPA, SNRPB2, SNX22, SNX31, SOX10, SOX9,
SP1, SPACDR, SPDYE1, SPICE1, SPTSSA, SRD5A3, SREK1, STN1, SUPT20H, SYNCRIP, SYT15, TADA1, TADA2B, TAF11, TAF12, TAF13, TAF1A, TAF3, TAF4, TAF5L, TAF6L, TBP, TEAD4, TEFM, TFAP2A,
TFAP2C, TFAP4, TIPRL, TM7SF2, TMED10, TMF1, TPM2, TRAF2, TRIM49C, TRIT1, TRMU, TSPYL1, TTC14, TUBA3C, TXN2, TYMS, TYRO3, UBAP2L, UBE2C, UBFD1, UBQLN1, UCHL5, UGCG, UGT1A4, UMPS,
UPK3BL1, UQCC1, UQCC2, UQCC3, USP17L5, UXS1, VCPIP1, VPS37C, VPS72, WASF2, WASHC3, WASHC5, WBP1L, WDR48, WDR88, WHAMM, XPO4, YJEFN3, YWHAZ, ZC3HC1, ZEB2, ZER1, ZFP57, ZFR, ZNF174,
ZNF680
